hsa-miR-149
Homo sapiens, Harmonizome dataset TargetScan Predicted Nonconserved microRNA Targets

Link: http://www.targetscan.org/cgi-bin/targetscan/vert_70/targetscan.cgi?mirg=hsa-miR-149
Set type: microRNA
Association: target gene-microRNA associations predicted using nonconserved miRNA seed sequences
Measurement: association by computational motif search

Genes (528):
OLFM1, ZFAND1, GLIPR1, N4BP3, DSC3, RHOXF2, SPANXN1, FGFBP1, CDH23, CAPN8, ZP4, GON7, STRA6, ARHGEF18, SLAMF7, APOL4, FBLN1, NUGGC, ZMYM6, MAGEB18, FRMD7, PLA2R1, NEUROD4, NDUFC2, RHOXF2B,
FCGR3B, FCGR3A, GLYATL1, SLC22A9, ABCA1, EGLN3, WDR43, CAPN15, CD96, HNRNPA1L2, ZBTB2, PLEKHJ1, CZIB, POLR2L, ZNF429, FAM120C, GCLC, CAPN13, UPF2, FAM177B, ZNF704, RNASE11, TEKT3, PTGIR, CCDC142,
DCLK1, PARP8, NFS1, IL6, SPECC1, DRC1, RUSC1-AS1, MTHFR, RILPL1, RAD50, CLK2, NAPB, EIF3L, CNDP2, ARL8A, RAX2, RGR, SELENOH, RHBG, CEACAM3, CAVIN4, KIF2A, KXD1, DNAAF5, SMCO1,
ITIH6, HOXB3, SLC27A1, GOLPH3L, CD68, GUCD1, ADGRF1, TSPAN31, HCAR3, TSSK1B, TMEM86A, LRRC10B, RTN4RL1, YKT6, PHC2, FNDC4, ARRDC2, RAB11FIP1, RPP30, DHRS4L2, SYDE1, RPL13A, LOC554223, PCDH15, EDAR,
UNC5C, PANX1, AEBP1, PLEKHA5, ELOVL7, LRRC10, UPK1B, SYNPO, UBIAD1, GFOD2, EXOC4, SEMA3B, CPXM2, USF1, FNDC5, UQCR10, ITK, CHCHD3, S1PR2, GDF2, PRR15L, NDUFA10, HCAR2, TGFB2, NCKAP1L,
RFLNA, TRIL, RHBDF1, RHBDF2, SELENON, MTRNR2L4, SLC4A9, NKPD1, CEACAM21, CEACAM4, ZNF664-RFLNA, SLC44A2, ADD3, DNAJB6, CASC3, ALG1, CLN5, MYRF, B3GAT3, CDK20, NLE1, KCNIP1, GRID2IP, DTX4, DGKB,
SNX11, KSR2, VPS13B, TMEM44, ID3, KHDC3L, DUSP18, FRMD4A, ALDH9A1, XIAP, RSKR, ABHD14B, STRADB, TMEM9, SLC20A1, SLCO1A2, KLF15, BMP8B, C21orf58, EDA2R, NIT2, SHARPIN, IL21R, TBC1D13, BACE2,
MAGEB4, OAS2, RSPO2, STAC, RSPO1, LINC02908, FAM20A, OAS3, MEN1, GPR146, OGDHL, JPT2, ZC4H2, ZMIZ2, P2RY11, WNT8B, P2RY6, DPM3, WFDC13, GJC2, CEP104, ZCWPW2, ZNF839, SGCD, DAB1,
SLC10A7, TRMT10B, PCSK9, SEC14L4, PPAN-P2RY11, SLC25A48, ATG10, USP10, CCDC149, PAX7, LINC02909, SLC24A1, SELENOI, CENPB, AQP6, SYNPO2L, DENND4A, SYT14, NUP93, IRAK4, NCAM1, AKT3, NCMAP, RPH3AL, BAHD1,
PAK3, EPHX3, CEPT1, C15orf62, CLCN6, PLEKHG7, ROBO4, TDRD3, USP50, LRRC2, MEGF6, HES2, PHOSPHO2-KLHL23, ELFN2, SLC2A8, NINL, PPIA, POTEG, POTEH, FAM234B, CASR, SLC6A20, KLHL23, ANP32A, NAP1L5,
HM13, CNGB1, POTEM, ZNF830, ADAMDEC1, SNHG28, EEPD1, UTP18, CYP27C1, ANKRD13B, TMEM186, ZFYVE27, BRF1, ATP6V1C1, SLC30A2, PIK3CD, DAP, SAV1, UBE2F, PAIP2B, CARD11, SEC14L5, SLC25A15, PKM, IL1A,
GFER, ADAMTSL1, SLC35B4, MED15, FGF17, SMYD4, RAB37, MUL1, RNASE7, DENND11, ZNF540, CDHR5, ZNF563, HS1BP3, IQSEC2, LRRTM2, FOXC1, POPDC3, TRADD, VPS4A, ZNF764, C2CD4A, MYADML2, NTNG2, MBL2,
CLSTN2, SLC68A1, NCAPH2, MDGA1, C3orf52, TRIM65, ZNF248, TGM4, TMEM67, DOCK3, STK17B, ELMO3, CTBP1, TMEM132E, JPH2, HYAL1, SLC25A42, KCNK2, PTPRO, SIRPG, WSB1, KRTAP4-1, NDUFB2, TTLL5, SLC35E2A,
RIPPLY3, FKRP, CCR4, SLC28A1, ZNF578, CENPBD1P, CD34, FSHR, GRM1, BTRC, ADCY1, ZNF302, CRCP, POMT2, ZNF3, DLD, L3MBTL3, TMEM165, DISP3, CPLX4, ATRX, PLEKHA8, SWT1, CYB5D1, PRKX,
EPB41, ABCC3, RUBCNL, LTB4R, EGFR, CSNK1E, CHERP, KCNAB3, BIN2, DTNB, DCTN5, PTPRB, HINFP, FOSL2, RERG, ZBED8, GRIP2, ZNF181, DNAJB3P, HS6ST2, CTAGE1, USP24, C1orf216, WWOX, ZSWIM7,
MEOX2, SRCIN1, ENOSF1, B4GALT6, ESRP2, SYAP1, SLC12A7, NXF2B, MS4A1, NOTCH2, BAIAP2L1, NEO1, GATA5, PTPRK, PHKA2, ZNF414, ZDHHC16, AMN1, SFXN5, ISLR2, ENDOV, FAM216B, NMNAT1, NOL10, RPL34,
SEMA5A, TOMM70, FUT1, SH3RF2, TNIP3, NTSR1, PRKAR2A, NXF5, KCNC1, QTRT2, PPIP5K1, CEP41, THAP6, FLT1, DHX40, NXF2, MAP7D3, CLN8, MRPL27, BCL2L13, CXCL5, SMC4, AMER2, KCTD16, ZNF33A,
PRPH2, HIP1R, CYP4F11, PRPH, TMEM70, NCAM2, SNX27, TRIM44, NOTCH1, MTG2, KRT2, RPUSD4, FBXL5, ZC3H13, CEP20, DEDD, PLIN1, ZDHHC11, ANKRD22, CD99L2, PALM2AKAP2, RBCK1, FBXL18, CYB5B, XPNPEP2,
NFKBIE, SIRAL2, ALDH18A1, LONRF1, AMZ1, ZNF626, USP29, GGA3, SNU13, TPR, SPINT1, DDAH1, LPL, TCF19, PRDM8, MFSD8, ZNF491, GCSAML, YIPF1, IFNG, FBXW2, MIA3, RNASEH1, NAT10, TOX4,
APOB, MPPE1, SEMA5B, TCTA, LARS2, RAP1GAP2, KCNJ5, ALDH5A1, SLC7A8, DIRAS3, RABEP1, AGPAT1, KCNN4, DGKG, SHROOM2, MPZL1, NOS2, PAPOLB, MICB, G6PC2, SEMA4G, TAP1, PPARD, GOSR2, RINL,
CRHR2, DKK3, NFKBIL1, PRELID1, FGB, NCBP3, PSME4, UQCC6, IL10RB, NAV1, ZNF324, NRP1, ZNF22, FOXI1, PIGM, RASSF3, MST1R, GADL1, AURKA, IFNAR1, YDJC, SRP19, CD80, SOAT1, PIPOX,
ATG4B, RBM19, ZC3H12D
